hydroxymethylbilane synthase activity
Candida albicans SC5314, Gene Ontology annotations

Catalysis of the reaction: H2O + 4 porphobilinogen = hydroxymethylbilane + 4 NH4.

Identifier: GO:0004418
Parent terms: is a transferase activity, transferring alkyl or aryl (other than methyl) groups
Aspect: molecular function
Evidence codes: IBA biological aspect of ancestor; IMP mutant phenotype; ISS sequence or structural similarity

Genes annotated directly (1):
- HEM3 (hydroxymethylbilane synthase): enables, IMP PMID:2671651; ISS PMID:2671651; IBA
